# Dyskinesias

Organism: Mus musculus
Source: Rat Genome Database disease ontology annotations
Further genes annotated only to more specific terms: 1052
Evidence codes: IEP expression pattern; IMP mutant phenotype; ISO sequence orthology

Abnormal involuntary movements which primarily affect the extremities, trunk, or jaw that occur as a manifestation of an underlying disease process. Conditions which feature recurrent or persistent episodes of dyskinesia as a primary manifestation of disease may be referred to as dyskinesia syndromes (see MOVEMENT DISORDERS). Dyskinesias are also a relatively common manifestation of BASAL GANGLIA DISEASES.

Genes annotated directly (63):
- Abcd4 (ATP-binding cassette, sub-family D member 4): ISO from ClinVar PMID:28492532
- Adcy5 (adenylate cyclase 5): ISO from ClinVar PMID:11310626
- Afg2a (AFG2 AAA ATPase homolog A): ISO from ClinVar PMID:25741868
- Aldh5a1 (aldhehyde dehydrogenase family 5, subfamily A1): ISO from ClinVar PMID:17576681
- Ano3 (anoctamin 3): ISO from ClinVar PMID:25741868
- Atp1a3 (ATPase, Na+/K+ transporting, alpha 3 polypeptide): ISO from ClinVar PMID:18675996
- Braf (B-Raf proto-oncogene, serine/threonine kinase): ISO from ClinVar PMID:17551924
- Cacna1a (calcium channel, voltage-dependent, P/Q type, alpha 1A subunit): ISO from ClinVar PMID:18940563
- Cdk13 (cyclin dependent kinase 13): ISO from ClinVar PMID:25741868
- Cftr (CF transmembrane conductance regulator): ISO from ClinVar PMID:11280952
- Chd3 (chromodomain helicase DNA binding protein 3): ISO from ClinVar PMID:22495309
- Clpb (ClpB caseinolytic peptidase B): ISO from ClinVar PMID:16199547
- Cltc (clathrin heavy chain): ISO from ClinVar PMID:25741868
- Cp (ceruloplasmin): ISO from CTD PMID:12572680
- Ctnnb1 (catenin beta 1): ISO from ClinVar PMID:25741868
- Cyp27b1 (cytochrome P450, family 27, subfamily b, polypeptide 1): ISO from ClinVar PMID:22588163
- Dhdds (dehydrodolichyl diphosphate synthase): ISO from ClinVar PMID:25741868
- Drd2 (dopamine receptor D2): ISO from CTD PMID:16435402
- Ezh1 (enhancer of zeste 1 polycomb repressive complex 2 subunit): ISO from ClinVar PMID:25741868
- Fosb (Fos B proto-oncogene, AP-1 transcription factor subunit): IEP PMID:17055656
- Frrs1l (ferric-chelate reductase 1 like): ISO from ClinVar PMID:23056405
- Gfer (growth factor, augmenter of liver regeneration): ISO from ClinVar PMID:25741868
- Gnao1 (guanine nucleotide binding protein, alpha O): ISO from ClinVar PMID:16199547
- Hgsnat (heparan-alpha-glucosaminide N-acetyltransferase): ISO from ClinVar PMID:25741868
- Htr1b (5-hydroxytryptamine (serotonin) receptor 1B): ISO PMID:17452372
- Htr2a (5-hydroxytryptamine (serotonin) receptor 2A): ISO from CTD PMID:11526996
- Iqsec2 (IQ motif and Sec7 domain 2): ISO from ClinVar PMID:25741868
- Jund (jun D proto-oncogene, AP-1 transcription factor subunit): ISO PMID:17055656
- Kif1a (kinesin family member 1A): ISO from ClinVar PMID:25741868
- Kmt2a (lysine (K)-specific methyltransferase 2A): ISO from ClinVar PMID:25741868
- Lama5 (laminin, alpha 5): ISO from ClinVar PMID:25741868
- Lig3 (ligase III, DNA, ATP-dependent): ISO from ClinVar PMID:25741868
- Lrrc7 (leucine rich repeat containing 7): ISO from ClinVar PMID:25741868
- Mecp2 (methyl CpG binding protein 2): ISO from ClinVar PMID:10577905
- Mthfr (methylenetetrahydrofolate reductase): ISO from ClinVar PMID:28492532
- Nr4a1 (nuclear receptor subfamily 4, group A, member 1): treatment, ISO PMID:29530712
- Oca2 (oculocutaneous albinism II): ISO from ClinVar PMID:23010199
- Oprm1 (opioid receptor, mu 1): ISO from CTD PMID:16435402
- Pdyn (prodynorphin): ISO from CTD PMID:21984936
- Pgap2 (post-GPI attachment to proteins 2): ISO from ClinVar PMID:25741868
- Pign (phosphatidylinositol glycan anchor biosynthesis, class N): ISO from ClinVar PMID:16199547
- Pigq (phosphatidylinositol glycan anchor biosynthesis, class Q): ISO from ClinVar PMID:16199547
- Pmpca (peptidase (mitochondrial processing) alpha): ISO from ClinVar PMID:26657514
- Ppm1d (protein phosphatase 1D magnesium-dependent, delta isoform): ISO from ClinVar PMID:25741868
- Ppp1r1b (protein phosphatase 1, regulatory inhibitor subunit 1B): ISO from CTD PMID:20682746
- Rasgrf1 (RAS protein-specific guanine nucleotide-releasing factor 1): susceptibility, IMP PMID:21115823
- Rp1 (retinitis pigmentosa 1 (human)): ISO from ClinVar PMID:11527933
- Sbds (SBDS ribosome maturation factor): ISO from ClinVar PMID:12496757
- Scn2a (sodium channel, voltage-gated, type II, alpha): ISO from ClinVar PMID:25741868
- Slc25a10 (solute carrier family 25 (mitochondrial carrier, dicarboxylate transporter), member 10): ISO from ClinVar PMID:25741868
- Slc25a46 (solute carrier family 25, member 46): ISO from ClinVar PMID:25741868
- Slc30a9 (solute carrier family 30 (zinc transporter), member 9): ISO from ClinVar PMID:25741868
- Smpd4 (sphingomyelin phosphodiesterase 4): ISO from ClinVar PMID:25741868
- Spop (speckle-type BTB/POZ protein): ISO from ClinVar PMID:25741868
- Stxbp1 (syntaxin binding protein 1): ISO from ClinVar PMID:25741868
- Suclg1 (succinate-CoA ligase, GDP-forming, alpha subunit): ISO from ClinVar PMID:20197121
- Syne1 (spectrin repeat containing, nuclear envelope 1): ISO from ClinVar PMID:26467025
- Tbc1d24 (TBC1 domain family, member 24): ISO from ClinVar PMID:16855591
- Tbl1xr1 (Tbl1x/y related 1): ISO from ClinVar PMID:33527360
- Trpm4 (transient receptor potential cation channel, subfamily M, member 4): ISO from ClinVar PMID:21887725
- Tsfm (Ts translation elongation factor, mitochondrial): ISO from CTD PMID:30297209
- Tspear (thrombospondin type laminin G domain and EAR repeats): ISO from ClinVar PMID:24033266
- Wdr73 (WD repeat domain 73): ISO from ClinVar PMID:32581362

Genes annotated directly: ISO from ClinVar (7):
Sox6 Gfap Gria3 Lztr1 Cep63 Intu Tcf4

Identifier: DOID:9008675
Synonyms: Abnormal Movement; abnormal movements; Asterixis; Ballismus; Dyskinesia; Hemiballism
Parent terms: is a movement disease; is a Neurologic Manifestations
Child terms with annotated genes: cold-induced sweating syndrome (4); syndromic X-linked intellectual disability type 10 (1); mirror movements 1 (2); mirror movements 2 (1); mirror movements 4 (1); mirror movements 3 (1); choreatic disease (207); dystonia (279); Tremor (195); Hypokinesia (28); Psychomotor Agitation (14); Hyperkinesis (58); Catalepsy (19); Ataxia (547); Infantile-Onset Limb and Orofacial Dyskinesia (1); Familial Infantile Convulsions and Paroxysmal Choreoathetosis (1); Dyskinesias, Seizures, and Intellectual Developmental Disorder (1); Myoclonus (175); Tics (27); Dyskinesia with Orofacial Involvement (1); Drug-Induced Dyskinesia (33); Athetosis (12)
